Set: embryonic pectoral fin morphogenesis
Species: Danio rerio
Database: FishEnrichr library Phenotype GeneRIF Predicted zscore
Set type: genes predicted for the term from their co-expression with genes already linked to it

Genes (101):
ackr3b, acvrl1, adgra2, ahr2, akt2, amotl2a, angptl2b, atp1a1a.2, barx1, bmp2a, boc, cdh2, cdon, cnn2, col11a2, col12a1b, col18a1a, col1a1a, col1a1b, col4a5, col4a6, creb3l2, ctsk, cyp26b1, dlx1a,
dlx3b, dlx5a, ednraa, efemp2a, epha4a, erbb2, fbn3, fgfr2, flncb, fn1a, foxc1a, foxc1b, foxi3a, fzd2, gcm2, gli2b, gpc4, hapln1a, hmcn2, hoxb4a, igf2b, itga5, itga8, itgb1a, jam3b,
kank2, kitlga, krt8, lama5, lamb1a, lrp5, ltbp3, lum, macf1a, mdka, meis1b, met, mmp11a, mmp14a, mmp14b, mmp2, myh10, myo18ab, myo1cb, myo1ea, net1, nr2f1a, pax9, pcdh18b, pdgfra,
pdgfrb, pkd2, plod1a, ppp2r3a, prdm5, ptch2, rab11a, rhbg, rock2a, sdc2, sfrp2, slit3, smad1, sox5, sox9a, sparc, tbx1, tbx2b, tfap2a, vclb, vwa2, wls, wnt5b, yap1, zeb1b,
znf503
